natural killer cell activation
Homo sapiens, Gene Ontology annotations

The change in morphology and behavior of a natural killer cell in response to a cytokine, chemokine, cellular ligand, or soluble factor.

Identifier: GO:0030101
Synonyms: NK cell activation
Parent terms: is a lymphocyte activation
Child terms with annotated genes: establishment of natural killer cell polarity (1); natural killer cell differentiation (9); natural killer cell proliferation (3); natural killer cell activation involved in immune response (22)
Aspect: biological process
Evidence codes: IBA biological aspect of ancestor; IDA direct assay; IEA electronic annotation; IMP mutant phenotype; NAS non-traceable author statement; TAS traceable author statement

Genes annotated directly (28):
- IL21R (interleukin 21 receptor): involved in, NAS PMID:11081504; NAS PMID:37339051
- IL21 (interleukin 21): involved in, NAS PMID:37339051
- RASGRP1 (RAS guanyl releasing protein 1): involved in, IMP PMID:27776107
- IL12B (interleukin 12B): involved in, IDA PMID:1673147
- ULBP1 (UL16 binding protein 1): involved in, IDA PMID:11239445
- FYN (FYN proto-oncogene, Src family tyrosine kinase): involved in, IDA PMID:15713798
- ULBP2 (UL16 binding protein 2): involved in, IDA PMID:11239445
- KIR3DS1 (killer cell immunoglobulin like receptor, three Ig domains and short cytoplasmic tail 1): involved in, NAS PMID:8662091
- FCGR3A (Fc gamma receptor IIIa): involved in, IMP PMID:23006327; IDA PMID:9916693
- PRDX1 (peroxiredoxin 1): involved in, IDA PMID:8462106
- IL2RG (interleukin 2 receptor subunit gamma): involved in, NAS PMID:37339051
- VAV1 (vav guanine nucleotide exchange factor 1): involved in, IDA PMID:15169881
- IFNK (interferon kappa): involved in, NAS PMID:11514542
- SLAMF7 (SLAM family member 7): involved in, NAS PMID:11698418
- BAG6 (BAG cochaperone 6): involved in, IDA PMID:18852879
- IL2 (interleukin 2): involved in, TAS PMID:8476561
- KLRK1 (killer cell lectin like receptor K1): involved in, TAS PMID:18676862; IEA
- PIK3CD (phosphatidylinositol-4,5-bisphosphate 3-kinase catalytic subunit delta): involved in, TAS PMID:20940048
- CD244 (CD244 molecule): involved in, IDA PMID:27249817
- CD2 (CD2 molecule): involved in, NAS PMID:12714509; IDA PMID:23006327; IBA
- CASP8 (caspase 8): involved in, TAS PMID:18309324
- NCR1 (natural cytotoxicity triggering receptor 1): involved in, NAS PMID:9730896
- IFNB1 (interferon beta 1): involved in, NAS PMID:11987821
- NFKBIZ (NFKB inhibitor zeta): involved in, IEA
- SH2D1A (SH2 domain containing 1A): involved in, IDA PMID:15713798
- ULBP3 (UL16 binding protein 3): involved in, IDA PMID:11239445
- CD48 (CD48 molecule): involved in, IDA PMID:27249817; IBA
- NCR3 (natural cytotoxicity triggering receptor 3): involved in, IDA PMID:18852879; IBA

Complexes and other annotated entities (1):
- Interleukin-21 receptor-ligand complex: involved in, NAS PMID:37339051

Further genes annotated to more specific terms (28):
AXL CORO1A ELF4 EMP2 IFNA10 IFNA14 IFNA16 IFNA17 IFNA2 IFNA21 IFNA4 IFNA5 IFNA6 IFNA7 IFNA8 IFNE IFNW1 KAT7 KLRF2 NFIL3 NKG7 PBX1 PTPRC RABL3 SLAMF1
SNX27 TOX VAMP7
